cinnamic acid catabolic process
Saccharomyces cerevisiae S288C, Gene Ontology annotations

The chemical reactions and pathways resulting in the breakdown of cinnamic acid, 3-phenyl-2-propenoic acid.

Identifier: GO:0046281
Synonyms: cinnamic acid breakdown; cinnamic acid catabolism; cinnamic acid degradation; cinnamylic acid catabolic process; cinnamylic acid catabolism; phenylacrylic acid catabolic process
Parent terms: is a cinnamic acid metabolic process; is a phenylpropanoid catabolic process; is a monocarboxylic acid catabolic process; is a olefinic compound catabolic process
Aspect: biological process
Evidence codes: IBA biological aspect of ancestor; IEA electronic annotation; IMP mutant phenotype

Genes annotated directly (2):
- FDC1 (putative phenylacrylic acid decarboxylase FDC1): involved in, IMP PMID:20471595; IBA; IEA
- PAD1 (phenylacrylic acid decarboxylase PAD1): involved in, IMP PMID:20471595; IMP PMID:8181743
